Organism: Saccharomyces cerevisiae S288C
Source: Alliance of Genome Resources disease annotations
Evidence codes: IEA electronic annotation

Associated genes (2):
- SDH1 (succinate dehydrogenase flavoprotein subunit SDH1): implicated via orthology, IEA based on SDHA (Hsa)
- SDH9 (succinate dehydrogenase SDH9): implicated via orthology, IEA based on SDHA (Hsa)

Disease: dilated cardiomyopathy 1GG
A dilated cardiomyopathy that has material basis in mutation in the SDHA gene on chromosome 5p15.33.
Identifier: DOID:0110435
Synonyms: CMD1GG
Parent terms: is a monogenic disease; is a dilated cardiomyopathy
